# eukaryotic translation initiation factor 2b complex

Organism: Homo sapiens
Source: Harmonizome dataset COMPARTMENTS Text-mining Protein Localization Evidence Scores
Set type: cellular component
Association: protein-cellular component associations from automated text-mining of biomedical literature
Measurement: association by text-mining

A multisubunit guanine nucleotide exchange factor which catalyzes the exchange of GDP bound to initiation factor eIF2 for GTP, generating active eIF2-GTP. In humans, it is composed of five subunits, alpha, beta, delta, gamma and epsilon. (Gene Ontology, GO_0005851)

Genes (85):
EIF2B5 EIF2B1 EIF2S1 EIF2B2 EIF2B3 EIF4E EIF4EBP1 EIF2B4 EIF5 EIF4G1 NGDN EIF2AK4 RPS6 EIF2S2 EEF2 AGO1 IMPA2 EIF2AK1 MTOR RPS6KB1 GCDH ATF4 USP24 ALG9 INS
EEF2K BZW2 DYRK2 CSN1S1 MRI1 EIF5B RALY FIGLA TRMT61A PIP4K2A NOBOX DAOA FRAT1 EIF2AK3 CSNK2A1 ELF2 AKT1 EEF1B2 GRM3 PDIA4 SLC24A5 YWHAH BMAL1 EIF4A1 RGS2
PPP1R15A GSK3B GCN1 EIF3F FOXO3 DPYSL2 GNAZ PDLIM5 HIVEP3 HNRNPH1 RGS4 DECR1 EIF4B SLC6A3 IGF1 XPOT ASPA IPO13 NRF1 PDIA6 PFKM NDUFV2 RPS17 IL1RN DRD3
NRG1 PIK3C3 DTNBP1 NCK1 XPO5 BMP15 ASNS HIP1R TFG PER3
